Organism: Sus scrofa
Source: Gene Ontology annotations
Aspect: biological process
Evidence codes: IEA electronic annotation; ISS sequence or structural similarity

Genes annotated directly (2):
- SOST (sclerostin): involved in, IEA
- MEF2C (myocyte enhancer factor 2C): involved in, ISS

GO term: cellular response to parathyroid hormone stimulus
Any process that results in a change in state or activity of a cell (in terms of movement, secretion, enzyme production, gene expression, etc.) as a result of a parathyroid hormone stimulus.
Identifier: GO:0071374
Parent terms: is a cellular response to hormone stimulus; is a response to parathyroid hormone
